Phenotype: binucleate multiseptate cell, septa grouped
Species: Schizosaccharomyces pombe
Database: PomBase single-locus phenotype annotations
Description: A cell morphology phenotype observed in the vegetative growth phase of the life cycle in which a cell has two and more than one septum, and the septa are grouped together between the two compartments, one or more of which may contain multiple nuclei.
Identifier: FYPO:0005055
Synonyms: binucleate multiseptate cell, septa grouped during vegetative growth
Parent terms: is a binucleate multiseptate vegetative cell; is a multinucleate multiseptate vegetative cell, septa grouped

Genes whose perturbation gives this phenotype (7):
- byr4 (two-component GAP Byr4): byr4delta (deletion, microscopy) PMID:8682866
- cdc16 (two-component GAP Cdc16): cdc16-116 (amino_acid_mutation, Not assayed or wild type, microscopy) PMID:10775265; cdc16-116 (amino_acid_mutation, Not assayed or wild type, microscopy) PMID:15537703; cdc16-116 (amino_acid_mutation, Not assayed or wild type, microscopy) PMID:19736319; 2 more
- cdc7 (serine/threonine protein kinase SIN pathway Cdc7): cdc7+ (wild_type, Overexpression, microscopy) PMID:8039497
- cdt1 (DNA replication licensing factor Cdt1): cdt1delta (deletion, microscopy) PMID:8313888
- csc1 (FHA domain-containing protein): csc1delta (deletion, microscopy) PMID:22119525
- fkh2 (DNA-binding forkhead transcription factor Fkh2): fkh2delta (deletion, microscopy) PMID:15509866
- ucp3 (GTPase-activating protein Ucp3): ucp3+ (wild_type, Overexpression, microscopy) PMID:21107719
